Organism: Caenorhabditis elegans
Source: WormEnrichr library Coexpression Predicted GO Biological Process 2018
Set type: genes predicted for the term from their co-expression with genes already linked to it

Genes (200):
aagr-1, aagr-2, aat-4, abce-1, abcf-3, abhd-3.2, abt-4, AC3.5, acl-7, acly-1, acly-2, acox-1.4, acs-1, adt-2, agef-1, alh-8, apy-1, asm-2, asp-2, asp-3, asp-4, asp-5, asp-6, atad-3, B0303.11,
bas-1, bcat-1, C01B10.3, cand-1, cars-1, catp-7, cept-1, cept-2, cgt-2, chc-1, clp-7, cnnm-2, cnt-1, cogc-1, col-42, copa-1, copb-1, copb-2, copg-1, coq-8, cpl-1, cpr-4, cpr-6, cpt-2, cra-1,
csq-1, ctsa-1.1, ctsa-1.2, ctsa-2, ctsa-3.1, cul-3, cyp-33C9, cyp-34A8, cyp-35A2, dhcr-24, ears-1, eat-17, eat-6, ech-5, eef-2, eelo-2, egl-4, elo-3, elo-6, epg-3, epg-5, erm-1, F11F1.1, F35C8.5, F44E7.4,
F56F10.1, farl-11, fat-2, fat-4, fat-6, fce-1, fln-1, fshr-1, gba-1, gba-4, gcn-1, gcp-2.1, gcy-28, gfi-1, glna-1, gly-5, gon-2, gpd-3, gpi-1, gsy-1, gta-1, gtl-1, haao-1, him-4, hpo-11,
hsp-1, hsp-6, hsp-60, hxk-2, ipla-1, itr-1, K02F3.2, K08D8.5, K12H4.7, kat-1, kcc-1, klf-1, kynu-1, ldp-1, lipl-5, ltah-1.2, marc-6, mars-1, mca-3, mdh-1, men-1, mrp-3, nhx-8, nspg-6, nsun-2,
nuo-5, nxf-1, oatr-1, osm-11, pad-1, pbo-4, pck-2, pcp-1, pcp-2, pcp-3, pezo-1, pgm-1, pgp-11, pgp-3, pifk-1A, pmt-1, pmt-2, pod-2, pph-5, ppk-3, psme-4, R06F6.8, R08F11.1, rabx-5, rack-1,
rde-12, rhr-1, rle-1, rme-1, rme-8, rps-4, rpsa-1, sec-16A.1, sec-23, slc-17.6, sma-10, smf-3, smp-2, spl-1, spl-3, sptl-1, sqv-4, srdh-1, T04A8.7, T16G12.1, T25B9.9, tars-1, tat-5, tbc-14, tbh-1,
tmem-135, tnt-2, tpi-1, tsg-101, tsn-1, ttm-2, txt-11, ubr-1, unc-116, unc-27, uso-1, vha-6, vit-6, vps-11, vps-54, wars-1, Y16B4A.2, Y32F6A.4, Y32F6A.5, Y41D4A.4, Y47G6A.5, Y50D4B.4, Y54E2A.4, Y7A5A.1, zipt-2.1

Set: glucan catabolic process (GO:0009251)
